Nodular changes affecting the eyelids
Homo sapiens, Human Phenotype Ontology gene annotations

Nodular changes affecting the eyelids may have many different causes such as cystic lesions (chalaziae, hordeolae), lipogranulomas, melanomas, infectious diseases (Molluscum contagiosum) and many more.

Identifier: HP:0010732
Synonyms: Eyelid nodules
Parent terms: is a Abnormal eyelid morphology; is a Skin nodule
Child terms with annotated genes: Xanthelasma (27); Cyst of the eyelid (1)

Genes with this phenotype in their diseases (2):
- PRKAR1A (protein kinase cAMP-dependent type I regulatory subunit alpha): Carney complex (ORPHA:1359, occasional)
- PDE11A (phosphodiesterase 11A): Carney complex (ORPHA:1359, occasional)

Further genes annotated to more specific terms (28):
ABCA1, ABCG8, APOA1, APOA2, APOB, APOE, CYP27A1, EPHX2, EXTL3, G6PC1, GHR, IL12A, IL12RB1, IRF5, LDLR, LPL, MMEL1, PCSK9, PDGFRB, POU2AF1, PPP1R17, SLC37A4, SPIB, SPRED1, STAT3,
TNFSF15, TNPO3, TTPA
